Organism: Homo sapiens
Source: Enrichr library HuBMAP ASCTplusB augmented 2022
Set type: marker genes of a cell type
Resource: https://hubmapconsortium.github.io/ccf-asct-reporter/

Genes (102):
- A1CF (APOBEC1 complementation factor)
- ACMSD (aminocarboxymuconate semialdehyde decarboxylase)
- ACSM2A (acyl-CoA synthetase medium chain family member 2A)
- ACSM2B (acyl-CoA synthetase medium chain family member 2B)
- ACSM5 (acyl-CoA synthetase medium chain family member 5)
- ACY3 (aminoacylase 3)
- AFM (afamin)
- AGXT2 (alanine--glyoxylate aminotransferase 2)
- ALDH1L1 (aldehyde dehydrogenase 1 family member L1)
- ALDH8A1 (aldehyde dehydrogenase 8 family member A1)
- ALDOB (aldolase, fructose-bisphosphate B)
- ANGPTL3 (angiopoietin like 3)
- ANKS4B (ankyrin repeat and sterile alpha motif domain containing 4B)
- AQP2 (aquaporin 2)
- AZGP1 (alpha-2-glycoprotein 1, zinc-binding)
- AZGP1P1 (AZGP1 pseudogene 1)
- BBOX1 (gamma-butyrobetaine hydroxylase 1)
- BHMT (betaine--homocysteine S-methyltransferase)
- C3orf85 (chromosome 3 open reading frame 85)
- CALB1 (calbindin 1)
- CH507-152C13.3
- CLCNKA (chloride voltage-gated channel Ka)
- CLCNKB (chloride voltage-gated channel Kb)
- CLDN8 (claudin 8)
- CLRN3 (clarin 3)
- CUBN (cubilin)
- CYP4A11 (cytochrome P450 family 4 subfamily A member 11)
- DAO (D-amino acid oxidase)
- DDC (dopa decarboxylase)
- DIO1 (iodothyronine deiodinase 1)
- DMGDH (dimethylglycine dehydrogenase)
- DPYS (dihydropyrimidinase)
- ENPP6 (ectonucleotide pyrophosphatase/phosphodiesterase 6)
- ERICH4 (glutamate rich 4)
- F11 (coagulation factor XI)
- FABP1 (fatty acid binding protein 1)
- FAM151A (family with sequence similarity 151 member A)
- FBP1 (fructose-bisphosphatase 1)
- FCAMR (Fc alpha and mu receptor)
- FMO1 (flavin containing dimethylaniline monoxygenase 1)
- FOLH1B (folate hydrolase 1B (pseudogene))
- FOXI1 (forkhead box I1)
- G6PC1 (glucose-6-phosphatase catalytic subunit 1)
- GATM (glycine amidinotransferase)
- GBA3 (glucosylceramidase beta 3 (gene/pseudogene))
- GIPC2 (GIPC PDZ domain containing family member 2)
- GLYAT (glycine-N-acyltransferase)
- GPD1 (glycerol-3-phosphate dehydrogenase 1)
- GSTA1 (glutathione S-transferase alpha 1)
- GSTA2 (glutathione S-transferase alpha 2)
- HAO2 (hydroxyacid oxidase 2)
- HMGCS2 (3-hydroxy-3-methylglutaryl-CoA synthase 2)
- HNF4A (hepatocyte nuclear factor 4 alpha)
- HPD (4-hydroxyphenylpyruvate dioxygenase)
- KCNJ1 (potassium inwardly rectifying channel subfamily J member 1)
- KNG1 (kininogen 1)
- MCCD1 (mitochondrial coiled-coil domain 1)
- MIOX (myo-inositol oxygenase)
- NAT8 (N-acetyltransferase 8 (putative))
- NAT8B (N-acetyltransferase 8B (putative, gene/pseudogene))
- NHERF4 (NHERF family PDZ scaffold protein 4)
- NOX4 (NADPH oxidase 4)
- PAH (phenylalanine hydroxylase)
- PCK1 (phosphoenolpyruvate carboxykinase 1)
- PIPOX (pipecolic acid and sarcosine oxidase)
- PKLR (pyruvate kinase L/R)
- PLA2G12B (phospholipase A2 group XIIB)
- PLG (plasminogen)
- PRODH2 (proline dehydrogenase 2)
- RNF186 (ring finger protein 186)
- RP11-397G17.1
- SLC10A2 (solute carrier family 10 member 2)
- SLC12A3 (solute carrier family 12 member 3)
- SLC13A1 (solute carrier family 13 member 1)
- SLC13A2 (solute carrier family 13 member 2)
- SLC13A3 (solute carrier family 13 member 3)
- SLC22A11 (solute carrier family 22 member 11)
- SLC22A12 (solute carrier family 22 member 12)
- SLC22A2 (solute carrier family 22 member 2)
- SLC22A24 (solute carrier family 22 member 24)
- SLC22A6 (solute carrier family 22 member 6)
- SLC22A7 (solute carrier family 22 member 7)
- SLC22A8 (solute carrier family 22 member 8)
- SLC23A1 (solute carrier family 23 member 1)
- SLC28A1 (solute carrier family 28 member 1)
- SLC2A2 (solute carrier family 2 member 2)
- SLC34A1 (solute carrier family 34 member 1)
- SLC39A5 (solute carrier family 39 member 5)
- SLC47A2 (solute carrier family 47 member 2)
- SLC5A10 (solute carrier family 5 member 10)
- SLC5A11 (solute carrier family 5 member 11)
- SLC5A12 (solute carrier family 5 member 12)
- SLC6A19 (solute carrier family 6 member 19)
- SLC7A9 (solute carrier family 7 member 9)
- TM4SF5 (transmembrane 4 L six family member 5)
- TMEM174 (transmembrane protein 174)
- TMEM82 (transmembrane protein 82)
- TMIGD1 (transmembrane and immunoglobulin domain containing 1)
- UMOD (uromodulin)
- UPB1 (beta-ureidopropionase 1)
- UPP2 (uridine phosphorylase 2)
- XPNPEP2 (X-prolyl aminopeptidase 2)

Gene set: Proximal Tubule Epithelial Cell Segment 2 - Kidney
